Structure: CEMVL
Species: Caenorhabditis elegans
Database: Alliance of Genome Resources curated wild-type expression
Description: Male specific cephalic neurons (programmed cell death in hermaphrodite embryo) open to outside, possible function in male chemotaxis toward hermaphrodite.
Identifier: WBbt:0004941
Parent terms: is a anatomical entity; is a CEM; is a embryonic cell

Genes expressed here (32):
- atp-2 (ATP synthase subunit beta, mitochondrial): (Nematoda Life Stage, in situ reporter) PMID:15563610
- ccpp-1 (Cytosolic carboxypeptidase 1): (Nematoda Life Stage, in situ reporter) PMID:21982591
- ceh-30 (Homeobox protein ceh-30): (Nematoda Life Stage, in situ reporter) PMID:18056429; (Nematoda Life Stage, in situ reporter) PMID:18056428; 1 more
- cho-1 (High-affinity choline transporter 1): (Nematoda Life Stage, in situ reporter) PMID:26705699
- cil-7 (CILiary localization): (Nematoda Life Stage, in situ reporter) PMID:26041936
- cwp-5 (Coexpressed With Polycystins): (Nematoda Life Stage, in situ reporter) PMID:20223935
- daf-19 (RFX-like transcription factor daf-19): (Nematoda Life Stage, in situ reporter) PMID:20923979
- daf-37 (G-protein coupled receptor daf-37): (Nematoda Life Stage, in situ reporter) PMID:22665789
- enpp-1 (Ectonucleotide pyrophosphatase/phosphodiesterase C27A7.1;NUC domain-containing protein): (Nematoda Life Stage, in situ reporter) PMID:35334227
- F49C5.12 (uncharacterized protein): (Nematoda Life Stage, in situ reporter) PMID:30416013
- flp-19 (WANQVRF-amide): (Nematoda Life Stage, in situ reporter) PMID:15236235
- ida-1 (Receptor-type tyrosine-protein phosphatase-like ida-1): (Nematoda Life Stage, in situ reporter) PMID:11086294
- klp-6 (Kinesin-like protein): (Nematoda Life Stage, in situ reporter) PMID:15753033
- lov-1 (Location of vulva defective 1): (Nematoda Life Stage, in situ reporter) PMID:10517638; (Nematoda Life Stage, in situ reporter) PMID:15563610; 1 more
- mcm-3 (DNA replication licensing factor MCM3): (Nematoda Life Stage, in situ reporter) PMID:35334227
- nphp-1 (Nephrocystin-1-like protein): (Nematoda Life Stage, in situ reporter) PMID:15817158
- nphp-2 (ANK_REP_REGION domain-containing protein): (Nematoda Life Stage, in situ reporter) PMID:22393243
- nphp-4 (uncharacterized protein): (Nematoda Life Stage, in situ reporter) PMID:15817158
- osm-3 (Osmotic avoidance abnormal protein 3): (Nematoda Life Stage, in situ reporter) PMID:21982591
- osm-6 (Intraflagellar transport protein 52 C-terminal domain-containing protein): (Nematoda Life Stage, in situ reporter) PMID:9475731
- osm-9 (Ion transport domain-containing protein): (Nematoda Life Stage, in situ reporter) PMID:18037411
- pkd-2 (Polycystin-2): (Nematoda Life Stage, immunohistochemistry) PMID:12411744; (Nematoda Life Stage, immunohistochemistry) PMID:11553327; 8 more
- sid-2 (Systemic RNA interference defective protein 2): (Nematoda Life Stage, expression assay) PMID:35334227
- srg-5 (Serpentine receptor class gamma-5): (Nematoda Life Stage, in situ reporter) PMID:29293491
- srw-97 (G-protein coupled receptors family 1 profile domain-containing protein): (Nematoda Life Stage, in situ reporter) PMID:36801937
- stam-1 (Signal transducing adapter molecule 1): (Nematoda Life Stage, in situ reporter) PMID:17581863
- tba-6 (Tubulin alpha chain): (Nematoda Life Stage, in situ reporter) PMID:20421600
- tbb-4 (Tubulin beta-4 chain): (Nematoda Life Stage, in situ reporter) PMID:20421600
- trf-1 (TNF Receptor Associated Factor (TRAF) homolog): (Nematoda Life Stage, in situ reporter) PMID:30416013
- ttll-11 (Tubulin polyglutamylase ttll-11): (Nematoda Life Stage, in situ reporter) PMID:29129530
- unc-17 (Vesicular acetylcholine transporter unc-17): (Nematoda Life Stage, in situ reporter) PMID:26705699; (Nematoda Life Stage, expression assay) PMID:30599092
- unc-86 (Transcription factor unc-86): (Nematoda Life Stage, in situ reporter) PMID:26705699
